# neuronal dense core vesicle

Organism: Rattus norvegicus
Source: Gene Ontology annotations
Aspect: cellular component
Evidence codes: IDA direct assay; IEA electronic annotation; IMP mutant phenotype; ISO sequence orthology

A dense core vesicle (granule) that is part of a neuron. These vesicles typically contain neuropeptides. They can be found in all parts of neurons, including the soma, dendrites, axonal swellings (varicosities) and synaptic terminals.

Genes annotated directly (18):
- App (amyloid beta precursor protein): is active in, IDA PMID:29577889
- Avp (arginine vasopressin): is active in, IDA (part of dorsal plus ventral thalamus) PMID:30519837; IDA (part of hippocampal formation) PMID:30519837 | located in, IEA
- Calca (calcitonin-related polypeptide alpha): is active in, IDA (part of hippocampal mossy fiber to CA3 synapse) PMID:9383204
- Calcrl (calcitonin receptor like receptor): is active in, IDA (part of spinal cord) PMID:17614212
- Chga (chromogranin A): located in, IDA PMID:29166604; IEA
- Grp (gastrin releasing peptide): is active in, IDA (part of hypothalamus) PMID:2422591
- Htr1d (5-hydroxytryptamine receptor 1D): is active in, IDA (part of peripheral nervous system) PMID:14645495
- Kif1a (kinesin family member 1A): located in, IDA PMID:29166604; IDA PMID:30021165
- Npff (neuropeptide FF-amide peptide precursor): is active in, IDA (part of medulla oblongata) PMID:1924889
- Npy (neuropeptide Y): is active in, IDA (part of brainstem) PMID:29775703 | located in, IDA PMID:29166604; IDA PMID:30021165; IEA
- Npy1r (neuropeptide Y receptor Y1): is active in, IDA (part of brainstem) PMID:29775703
- Oprd1 (opioid receptor, delta 1): is active in, IDA (part of spinal cord) PMID:7666182; IEA; ISO
- Oxt (oxytocin/neurophysin I prepropeptide): is active in, IDA PMID:3883189 | located in, IEA
- Plat (plasminogen activator, tissue type): is active in, IDA (part of hippocampal formation) PMID:21976424; IMP (part of hippocampal formation) PMID:21976424
- Slc18a2 (solute carrier family 18 member A2): is active in, IDA (part of dopaminergic synapse; part of striatum) PMID:8753875; IDA (part of dopaminergic synapse; part of ventral tegmental area) PMID:8753875
- Sst (somatostatin): is active in, IDA (part of hypothalamus) PMID:2422591
- Syt4 (synaptotagmin 4): located in, IDA PMID:29166604
- Tac1 (tachykinin, precursor 1): is active in, IDA (part of spinal cord) PMID:6167867

Genes annotated directly: is active in, IEA; ISO (5):
Dvl1, Fzd8, Gnai2, Plcb2, Stxbp5l

Genes annotated directly: is active in, ISO (8):
Pdyn, Dmxl2, Adrb1, P2rx2, Bdnf, Scg2, Adrb2, Cacna2d1

Further genes annotated to more specific terms (12):
Adcyap1, Cadps, Cck, Crh, Ghrl, Hcrt, Igf1, Penk, Ptprn, Stxbp5, Syt5, Vps13a

Identifier: GO:0098992
Parent terms: is a dense core granule
Child terms with annotated genes: neuronal dense core vesicle membrane (7); neuronal dense core vesicle lumen (9)
